RNA polymerase II CTD heptapeptide repeat phosphatase activity
Aspergillus nidulans FGSC A4, Gene Ontology annotations

Catalysis of the reaction: RNA polymerase II large subunit CTD heptapeptide repeat--phospho-L-serine/threonine (consensus YSPTSPS) + H2O = RNA polymerase II large subunit + phosphate.

Identifier: GO:0008420
Synonyms: CTD phosphatase activity; RNA polymerase II carboxy-terminal domain phosphatase activity
Parent terms: is a protein serine/threonine phosphatase activity; is a RNA polymerase II CTD heptapeptide repeat modifying activity
Aspect: molecular function
Evidence codes: IBA biological aspect of ancestor; IEA electronic annotation

Genes annotated directly (3):
- ANIA_05980 (Rtr1/RPAP2 family protein phosphatase): enables, IBA; IEA
- ssuA (RNA polymerase II subunit A C-terminal domain phosphatase): enables, IBA; IEA
- fcpA (protein-serine/threonine phosphatase): enables, IBA; IEA
